Organism: Homo sapiens
Source: Harmonizome dataset GAD Gene-Disease Associations
Association: gene-disease associations curated from genetic association studies
Measurement: genetic association by data aggregation from genome-wide association and other genetic association studies

Genes (22):
- PTPN2 (protein tyrosine phosphatase non-receptor type 2)
- HLA-C (major histocompatibility complex, class I, C)
- SLC11A1 (solute carrier family 11 member 1)
- UBASH3A (ubiquitin associated and SH3 domain containing A)
- ATXN2 (ataxin 2)
- HLA-DQB1 (major histocompatibility complex, class II, DQ beta 1)
- PHF19 (PHD finger protein 19)
- SPRED2 (sprouty related EVH1 domain containing 2)
- CD247 (CD247 molecule)
- STAT4 (signal transducer and activator of transcription 4)
- PTPN22 (protein tyrosine phosphatase non-receptor type 22)
- HLA-DRB3 (major histocompatibility complex, class II, DR beta 3)
- HLA-DRB1 (major histocompatibility complex, class II, DR beta 1)
- ELMO1 (engulfment and cell motility 1)
- HLA-B (major histocompatibility complex, class I, B)
- HLA-A (major histocompatibility complex, class I, A)
- CCL3L1 (C-C motif chemokine ligand 3 like 1)
- HLA-DQA1 (major histocompatibility complex, class II, DQ alpha 1)
- IFI16 (interferon gamma inducible protein 16)
- YDJC (YdjC chitooligosaccharide deacetylase homolog)
- FCGR3B (Fc gamma receptor IIIb)
- CD226 (CD226 molecule)

Gene list: Autoimmune Diseases
